# ZFP2 (ZFP2 zinc finger protein)

Organism: Homo sapiens
Source: ChEA3, ARCHS4 co-expression library
Content: the 300 genes whose expression follows the factor's most closely across public RNA-seq samples

Co-expressed genes (300):
RPL23AP76, ABITRAMP1, ZNF891, CCDC178, SIGLEC29P, ARRDC3, U2AF2, OR12D2, TCF23, TSPYL5, UPF1, ZNF675, STK31, PKD1L2, NOP9, HDGF, ATXN7L3, ZNF99, ZNF713, SANBR, TEX15, ZNF774, EIF4G1, PAAF1, HNRNPUL1,
ICA1L, CFAP221, APH1A, HNRNPL, OLA1P3, GANAB, SZRD1, ZNF674, FAM221A, ZFP82, MOGS, FAM227A, NACC1, RAB35, LRRC59, ZNF665, ZBTB8B, CATSPERB, SUPT6H, BLTP2, PRPF19, HCAR1, OR11H3P, MINK1, ISY1-RAB43,
ZNF382, PPP1R9A, DAAM1, GTF2IRD2, PRRC2A, MYH9, SUGT1, CHMP4B, CATSPERG, WDR1, UBTF, FLII, KDM5C, MAGEB6, DPYSL2, ZNF793, MARCHF6, ATP1A4, INPPL1, SND1, MORN3, ARF3, OR7D2, ZNF716, TLN1,
IZUMO2, ACIN1, TSLIG3C, MCF2L2, P4HB, AKT1, CASP16P, TMPRSS11BNL, ZDHHC5, KIR3DX1, SPATA6L, TRAF7, SH3BP5L, PRKCSH, FAM120A, LASP1, TRIM73, ZNF19, ZNF519P3, ZNF662, TUBA1A, MAP3K15, YKT6, DAZAP1, GCN1,
PCDHGA8, RAB1B, CLUH, NPAP1, SMG5, TLK1, INTS1, SEC61A1, PBX2, CCNB3P1, ZNF835, YBX1, MGAT4B, TRIM28, TMEM213, ZNF773, CARM1, ZNF598, NFE2L1, HDLBP, DZIP3, ARHGEF2, MRPS17P1, CAPNS1, FAM110B,
SDF4, ERF, CEP112, METTL6, GPR137C, ETFBKMT, BAG6, CYP27C1, NPFFR1, CCDC90B, PPP6R1, FAM76A, F2RL3, LRRC27, PPP1R9B, PTGES3L, RAD23B, IRAK1, GLYR1, RPL21P135, IDO2, PPP5D1P, MAGEB16, TMEM266, ZNF785,
EEF2, ACTN4, ZNF568, TPTE2P2, FOXL2NB, PCNX3, HNRNPAB, LAMP1, GDPD1, SEPTIN9, SMARCD2, ASB18, MAP1B, ABHD1, ASPA, SP1, HIRA, TRAPPC2, DCDC1, WSB1, LHFPL5, ZNF677, HTN1, CSNK1G2, LMNB2,
EIF3B, PLA2G4C, FAM9B, ZNF843, EHBP1L1, FAM168B, GYG2P1, CA5A, TMEM68, OR8S1, MLEC, TTC3, S100PBP, TSPYL1, COX18, ARHGDIA, RHBG, ZNF829, DNM2, DZANK1, FAM161A, ZNF969P, TKT, NELFB, MAZ,
SF1, SRRM2, EIF5A, IRAK1BP1, KCNV1, ANKRD52, ZFP14, RAB5C, CHPF2, ZNF570, TMEM105, SEC16A, TMC2, RAD52, IFT38, PCDHA9, EPPIN, SART1, GNB2, PCDH11Y, TRIM25, MRLN, FBXW12, RPS6KA4, SRSF12,
ZBTB7B, FER1L5, PCBD2, ORC4, CACNB2, VARS1, MTND4P30, CSTF1, FBXO36, PCDHA4, CENPB, PKM, PACRGL, LRRC36, PACSIN2, OR4A14P, GUSBP2, KHNYN, ATP1A1, RILPL1, KIFAP3, USP19, SSBP2, NXNL2, USP31,
NUCB1, SNRNP70, OTUD6A, ELF4, STPG1, SLC4A2, CPT1C, GNB1, CEP41, INTU, MROH8, USP5, PLEKHM2, MAPK1IP1L, MFN2, IPO7, ACBD7, NME7, SLC35F1, PSPN, MTA2, SEPTIN14, HYKK, NICN1, TMEM150C,
NCMAP, IGF2R, CEACAM19, MAGI2, FLNA, GSTA4, ADGRD2, GATAD2A, SPG7, ZNF667, TMEM116, PLCB3, CERS2, SF3A1, KLF16, TAOK2, PDCD6IPP2, CA5B, HNRNPA1P40, ZNF426, CABP4, FBXO48, SBF1, ESRRA, CYP20A1
